positive regulation of epidermal growth factor receptor signaling pathway
Homo sapiens, Harmonizome dataset GO Biological Process Annotations 2025

Any process that activates or increases the frequency, rate or extent of epidermal growth factor receptor signaling pathway activity. (Gene Ontology, GO_0045742)

Link: http://amigo.geneontology.org/amigo/term/GO:0045742
Set type: biological process
Association: gene-biological process associations from curated gene annotations
Measurement: association by literature curation

Genes (25):
- AFAP1L2 (actin filament associated protein 1 like 2)
- GPER1 (G protein-coupled estrogen receptor 1)
- CBL (Cbl proto-oncogene)
- RALB (RAS like proto-oncogene B)
- AGR2 (anterior gradient 2, protein disulphide isomerase family member)
- DGKD (diacylglycerol kinase delta)
- AGXT (alanine--glyoxylate aminotransferase)
- ADRA2A (adrenoceptor alpha 2A)
- NUP62 (nucleoporin 62)
- SACK1B (scaffolding CK1 anchoring protein B)
- CCDC88A (coiled-coil and HOOK domain protein 88A)
- HIP1 (huntingtin interacting protein 1)
- SHKBP1 (SH3KBP1 binding protein 1)
- PDE6H (phosphodiesterase 6H)
- TGFB1 (transforming growth factor beta 1)
- CNOT9 (CCR4-NOT transcription complex subunit 9)
- HAP1 (huntingtin associated protein 1)
- PDE6G (phosphodiesterase 6G)
- HIP1R (huntingtin interacting protein 1 related)
- RALA (RAS like proto-oncogene A)
- PLAUR (plasminogen activator, urokinase receptor)
- PTK6 (protein tyrosine kinase 6)
- MMP9 (matrix metallopeptidase 9)
- ADAM17 (ADAM metallopeptidase domain 17)
- NEU3 (neuraminidase 3)
